Salaam Seizures
Homo sapiens, Harmonizome dataset DisGeNET Gene-Disease Associations

Link: https://www.disgenet.org/browser/0/1/0/C1527366
Set type: disease
Association: gene-disease associations curated from genetic association studies
Measurement: genetic association by data aggregation from genome-wide association and other genetic association studies

Genes (74):
AIMP1, ANKRD11, B3GALNT2, BRAF, CACNA1C, CAPN2, CASK, CC2D1A, CDKL5, CLIP1, CRADD, CRBN, CRH, CRHR1, DCPS, EDC3, EHMT1, EZR, FBXO31, FERRY3, FMN2, FRRS1L, GNB5, GRIK2, GRIN2A,
HNMT, HSD17B4, KCNQ2, KDM5B, LGI1, LINS1, LMAN2L, MAN1B1, MBOAT7, MECP2, MED23, MED25, METTL23, MTHFS, MTOR, NDST1, NSUN2, PGAP1, PHGDH, PIGC, POMC, PPP1CB, PRRT2, PRSS12, PSAT1,
RSRC1, SARS1, SCN8A, SETBP1, SHANK3, SLC35A2, SLC45A1, SMARCA2, ST20-MTHFS, ST3GAL3, STXBP1, TECR, TNIK, TRAPPC9, TSC1, TSC2, TUSC3, UPB1, WARS2, WASHC4, WDR45, WWOX, ZC3H14, ZNF292
